Organism: Rattus norvegicus
Source: Gene Ontology annotations
Aspect: biological process
Evidence codes: IEA electronic annotation; ISO sequence orthology; ISS sequence or structural similarity

Genes annotated directly (8):
- Cav3 (caveolin 3): involved in, IEA; ISO
- Ctnnb1 (catenin beta 1): involved in, ISS; ISO
- Dysf (dysferlin): acts upstream of or within, ISO
- Egf (epidermal growth factor): involved in, ISO
- Homer1 (homer scaffold protein 1): involved in, ISO
- Pln (phospholamban): acts upstream of or within, ISO
- Plpp4 (phospholipid phosphatase 4): involved in, ISO
- Wnk3 (WNK lysine deficient protein kinase 3): involved in, IEA; ISO

Further genes annotated to more specific terms (42):
Trpv2, Mir208a, Serpine1, Isl1, Crh, Spink1, Prnp, Mir101a, Atp2c2, P2rx1, Mir200c, P2rx5, Semg1, Stc1, Casr, Cask, Eppin, Pdgfb, Hes1, Grm6, Ucn, Cxcl12, Kcnn4, Fyn, Pawr,
Mir208b, Slc30a1, Adrb2, Trpv3, Pdgfrb, Adrb1, Cxcr4, Ms4a1, Dspp, Lgals3, Ace, Cav1, Agtr1a, Mir34a, Crhr2, Gcg, Ccl2

GO term: regulation of calcium ion import
Any process that modulates the rate, frequency, or extent of the directed movement of calcium ions into a cell or organelle.
Identifier: GO:0090279
Parent terms: is a regulation of calcium ion transport
Regulates: regulates calcium ion import
Child terms with annotated genes: positive regulation of calcium ion import (25); negative regulation of calcium ion import (14); regulation of calcium ion import across plasma membrane (14)
